GO term: superior temporal gyrus development
Species: Bos taurus
Database: Gene Ontology annotations
Description: The process whose specific outcome is the progression of the superior temporal gyrus over time, from its formation to the mature structure. The superior temporal gyrus is a portion of the cerebral cortex that extends from the lateral sulcus to the superior temporal sulcus.
Identifier: GO:0071109
Parent terms: is a animal gross anatomical part developmental process; part of cerebral cortex development
Aspect: biological process
Evidence codes: IEA electronic annotation

Genes annotated directly (2):
- CNTNAP2 (contactin associated protein 2): involved in, IEA
- GSK3B (glycogen synthase kinase 3 beta): involved in, IEA
